Wnt signalosome assembly
Rattus norvegicus, Gene Ontology annotations

The aggregation, arrangement and bonding together of a set of components to form a Wnt signalosome.

Identifier: GO:1904887
Synonyms: LRP5/6 signalosome assembly; LRP5/6 signalosome formation; Wnt signalosome complex assembly; Wnt signalosome complex formation; Wnt signalosome formation; Wnt-LRP5/6 signalosome assembly
Parent terms: is a protein-containing complex assembly
Aspect: biological process
Evidence codes: IEA electronic annotation; ISO sequence orthology

Genes annotated directly (1):
- Lrrk2 (leucine-rich repeat kinase 2): involved in, IEA; ISO
